Organism: Danio rerio
Source: Gene Ontology annotations
Aspect: biological process
Evidence codes: IDA direct assay; IMP mutant phenotype

Genes annotated directly (4):
- adgrg6 (adhesion G protein-coupled receptor G6): involved in, IDA PMID:25118328
- med12 (mediator complex subunit 12): acts upstream of or within, IMP PMID:9007241
- slc12a2 (solute carrier family 12 member 2): acts upstream of or within, IMP PMID:9007244
- tbx1 (T-box transcription factor 1): acts upstream of or within, IMP PMID:10985854

Further genes annotated to more specific terms (138):
abcb6a, ahi1, apc, arhgef11, atg4b, atoh1a, atp11a, atp2b1a, b4galt5, camk2g1, cdh11, cdh2, cep290, chd7, chrd, cldn7b, cldnj, clrn2, cops5, crbn, cul4a, dacha, dachb, daw1, dcdc2b,
dctn2, disp1, dla, dlx3b, dlx4b, drc4, epcam, esrrga, esrrgb, fgf3, fgf8a, foxj1b, fsta, gata3, grhl1, grxcr1a, gsc, hmx2, hmx3a, hnf1ba, hoxb1b, ift88, igf1ra, igf1rb, irx1a,
jag1b, kcng4b, kif15, kif3b, lepa, lepr, lhfpl5a, lmo4la, lmx1bb, lrp5, lrrc23, mib1, mkks, msrb3, msx1b, msx2b, msx3, myo6a, myo6b, myo7aa, nbl1, neurod1, nfe2, npc1, npc2.1,
odad4, otog, otogl, otol1a, otomp, otop1, otx1, pacsin1b, pax5, pax8, pcdh15a, pcdh15b, pcsk7, pdzd7b, phf8, pi4kb, pks1, pogza, psmc3, ptena, ptenb, rbm24a, rgs18, rhoab, s1pr2,
sharpin, shha, shrprbck1r, six1b, slc26a2, slc44a4, smad5, smo, smpx, sox2, sox3, sox9a, stat3, stm, supt6h, tecta, tectb, tfap2a, tlx2, tmc2a, tmc2b, tmem132e, tomt, ttc36, ttc39c,
ttc4, ttc8, ush1c, ush1ga, ush2a, vangl2, vdrb, veph1, wars1, wfs1a, wls, wnt5b, wwc1

GO term: ear development
The process whose specific outcome is the progression of the ear over time, from its formation to the mature structure. The ear is the sense organ in vertebrates that is specialized for the detection of sound, and the maintenance of balance. Includes the outer ear and middle ear, which collect and transmit sound waves; and the inner ear, which contains the organs of balance and (except in fish) hearing. Also includes the pinna, the visible part of the outer ear, present in some mammals.
Identifier: GO:0043583
Synonyms: hearing organ development
Parent terms: is a sensory organ development
Child terms with annotated genes: ear morphogenesis (75); inner ear development (139)
